Fenfluramine HCl
Homo sapiens, DSigDB

Evidence: text mining of abstracts

Genes named with it (3):
- HTT (huntingtin): PMID 23103347, 20309529, 21763405, 22297159, 21216267, 21216267
- HTR4 (5-hydroxytryptamine receptor 4): PMID 22167236, 19781924, 22849969, 23752124, 23473937, 19825902
- DDR2 (discoidin domain receptor tyrosine kinase 2): PMID 20687077, 21108237, 23959778, 19825902, 19840787, 24009842
